# Copper

Organism: Homo sapiens
Source: Probes & Drugs

Targets (5):
- AHCY (adenosylhomocysteinase): allosteric modulator
- APLP1 (amyloid beta precursor like protein 1): cofactor
- APP (amyloid beta precursor protein): binding agent
- BDNF (brain derived neurotrophic factor): cofactor
- HEPHL1 (hephaestin like 1): cofactor
